Organism: Homo sapiens
Source: Enrichr library PFOCR Pathways 2023
Set type: genes read from a pathway figure of a published paper
Resource: https://pfocr.wikipathways.org/

Genes (12):
ATP6V1D, ETFB, MDH1, NDUFB10, NDUFB4, NDUFB4B, NDUFB4C, NDUFS8, PDHB, SDHA, UQCRB, UQCRQ

Set: PMC6553502 F2
Study: PMC6553502
